Organism: Homo sapiens
Source: Orphanet rare diseases and associated genes

Associated genes (1):
- TRAPPC12 (trafficking protein particle complex subunit 12): disease-causing germline mutation(s), PMID:28777934

Disease: Early-onset progressive encephalopathy-hearing loss-pons hypoplasia-brain atrophy syndrome
A rare, genetic neurological disorder characterized by early-onset severe global developmental delay with regression, congenital or acquired microcephaly, hearing loss, truncal hypotonia, appendicular spasticity, and dystonia and/or myoclonus.
Identifier: ORPHA:500144
Parent terms: is a Other syndrome with a central nervous system malformation as a major feature; is a Multiple congenital anomalies/dysmorphic syndrome-intellectual disability; is a Rare syndromic genetic deafness; is a Genetic syndrome with a central nervous system malformation as a major feature; is a Genetic multiple congenital anomalies/dysmorphic syndrome-intellectual disability
